Tjp1
Mus musculus, miEAA, miRTarBase mature

microRNAs (2):
mmu-miR-190a-5p, mmu-miR-541-5p
